xeroderma pigmentosum group G
Drosophila melanogaster, Alliance of Genome Resources disease annotations

A xeroderma pigmentosum that has material basis in homozygous or compound heterozygous mutation in the ERCC5 gene on chromosome 13q33.

Identifier: DOID:0110849
Synonyms: xeroderma pigmentosum, complementation group G; XP7; XPG; XPGC; XP, group G
Parent terms: is a xeroderma pigmentosum
Evidence codes: IEA electronic annotation

Associated genes (1):
- mus201 (mutagen-sensitive 201): implicated via orthology, IEA based on ERCC5 (Hsa), Ercc5 (Mmu)
